# gga-miR-12249-5p

Organism: Gallus gallus
Source: miRDB v6.0
Method: targets predicted by MirTarget, scored from 50 to 100; a score above 80 is most likely real

Predicted targets, score 80 to 90 (35):
UBA2, RAB8B, DDRGK1, SOAT1, SSBP3, LOC101750509, CLTC, ACOT2, FUT9, APIP, GPC5, CCDC110, C5orf24, TBC1D22A, SURF4, TOP2B, NEBL, CWH43, ULK4, BFSP2, PPP3CA, HIKESHI, CCDC126, ATRNL1, CBR4,
MYO16, TPCN2, YIPF4, NOS2, RRAGC, TLR16, PRR16, TMEM65, ASCL4, PPP1R14C

Predicted targets, score 90 to 100 (11):
PIGW, MAN2A1, DCLK1, NOVA1, GLRA2, FBXL17, TNRC6C, ZNF644, DCAF12L2, TMEM86A, APP

Transcript models since retired from RefSeq, score 80 or more (39):
- XM_015281935
- XM_015290678
- XM_015296151
- XM_015278958
- XM_004936040
- XM_015294488
- XM_015281161
- XM_015290684
- XM_015281171
- XM_015285370
- XM_015290677
- XM_015280837
- XM_015290667
- XM_015290671
- XM_015290672
- XM_015281936
- XM_015292444
- XM_015281155
- XM_015281309
- XM_015290668
- XM_015290674
- XM_015280842
- XM_015277329
- XM_015290670
- XM_015277328
- XM_004943237
- XM_015294492
- XM_015290669
- XM_015290673
- XM_015285506
- XM_015283110
- XM_015290666
- XM_015290681
- XM_015294493
- XM_004936152
- XM_015290507
- XM_015279090
- XM_015290680
- XM_015281300
